Organism: Sus scrofa
Source: Gene Ontology annotations
Aspect: biological process
Evidence codes: IEA electronic annotation

Genes annotated directly: involved in, IEA (4):
LRSAM1 TBK1 RNF31 OPTN

GO term: positive regulation of xenophagy
Any process that activates or increases the frequency, rate or extent of xenophagy.
Identifier: GO:1904417
Synonyms: up regulation of xenophagy; up-regulation of xenophagy; upregulation of xenophagy
Parent terms: is a positive regulation of macroautophagy; is a positive regulation of defense response; is a positive regulation of response to external stimulus; is a regulation of xenophagy
Regulates: positively regulates xenophagy
